Gene list: PMC6428271-pone.0213813.s007.xlsx-LPS anti-IL-10R Significant GOs-ensembl IRF6
Species: Homo sapiens
Database: Enrichr library Rummagene transcription factors
Study: PMC6428271
Set type: gene sets mined from supplementary tables of open-access papers
Resource: https://rummagene.com/

Genes (82):
- A2M (alpha-2-macroglobulin)
- ACTC1 (actin alpha cardiac muscle 1)
- ACTN4 (actinin alpha 4)
- AHSG (alpha 2-HS glycoprotein)
- ALDOC (aldolase, fructose-bisphosphate C)
- ANXA6 (annexin A6)
- APOA1 (apolipoprotein A1)
- ATP5F1B (ATP synthase F1 subunit beta)
- CAP1 (cyclase associated actin cytoskeleton regulatory protein 1)
- CAPZA1 (capping actin protein of muscle Z-line subunit alpha 1)
- CCT3 (chaperonin containing TCP1 subunit 3)
- CCT6A (chaperonin containing TCP1 subunit 6A)
- CLIC1 (CLIC family member 1)
- EEF1B2 (eukaryotic translation elongation factor 1 beta 2)
- FAH (fumarylacetoacetate hydrolase)
- GAPDH (glyceraldehyde-3-phosphate dehydrogenase)
- GDI2 (GDP dissociation inhibitor 2)
- GSTO1 (glutathione S-transferase omega 1)
- H1-4 (H1.4 linker histone, cluster member)
- H2AZ2 (H2A.Z variant histone 2)
- HAT1 (histone acetyltransferase 1)
- HMGA1 (high mobility group AT-hook 1)
- HMGB1 (high mobility group box 1)
- HNRNPL (heterogeneous nuclear ribonucleoprotein L)
- HP1BP3 (heterochromatin protein 1 binding protein 3)
- HSP90AA1 (heat shock protein 90 alpha family class A member 1)
- HSP90AA4P (heat shock protein 90 alpha family class A member 4, pseudogene)
- HSPA5 (heat shock protein family A (Hsp70) member 5)
- HSPA8 (heat shock protein family A (Hsp70) member 8)
- HSPA9 (heat shock protein family A (Hsp70) member 9)
- HSPB1 (heat shock protein family B (small) member 1)
- MIF (macrophage migration inhibitory factor)
- MTPN (myotrophin)
- MYH9 (myosin heavy chain 9)
- NACA (nascent polypeptide associated complex subunit alpha)
- NONO (non-POU domain containing octamer binding)
- NPM1 (nucleophosmin 1)
- P4HB (prolyl 4-hydroxylase subunit beta)
- PCBP1 (poly(rC) binding protein 1)
- PDIA6 (protein disulfide isomerase family A member 6)
- PEBP1 (phosphatidylethanolamine binding protein 1)
- PGD (phosphogluconate dehydrogenase)
- PGK1 (phosphoglycerate kinase 1)
- PPIA (peptidylprolyl isomerase A)
- PRDX6 (peroxiredoxin 6)
- PSMD3 (proteasome 26S subunit, non-ATPase 3)
- RAB1B (RAB1B, member RAS oncogene family)
- RAB1C (RAB1C, member RAS oncogene family (pseudogene))
- RACK1 (receptor for activated C kinase 1)
- RPL10A (ribosomal protein L10a)
- RPL13A (ribosomal protein L13a)
- RPL14 (ribosomal protein L14)
- RPL23 (ribosomal protein L23)
- RPL27 (ribosomal protein L27)
- RPL4 (ribosomal protein L4)
- RPL6 (ribosomal protein L6)
- RPL7 (ribosomal protein L7)
- RPS18 (ribosomal protein S18)
- RPS2 (ribosomal protein S2)
- RPS26 (ribosomal protein S26)
- RPS26P11 (ribosomal protein S26 pseudogene 11)
- RPS28 (ribosomal protein S28)
- SET (SET nuclear proto-oncogene)
- SETSIP (SET like protein)
- SFPQ (splicing factor proline and glutamine rich)
- SNRPD3 (small nuclear ribonucleoprotein D3 polypeptide)
- SNRPE (small nuclear ribonucleoprotein polypeptide E)
- SOD1 (superoxide dismutase 1)
- SRM (spermidine synthase)
- TAGLN2 (transgelin 2)
- TF (transferrin)
- TKT (transketolase)
- TMSB4X (thymosin beta 4 X-linked)
- TPI1 (triosephosphate isomerase 1)
- TUBA1B (tubulin alpha 1b)
- TUBB (tubulin beta class I)
- TUBB4B (tubulin beta 4B class IVb)
- USP35 (ubiquitin specific peptidase 35)
- VAT1 (vesicle amine transport 1)
- VCP (valosin containing protein)
- XRCC5 (X-ray repair cross complementing 5)
- YWHAE (tyrosine 3-monooxygenase/tryptophan 5-monooxygenase activation protein epsilon)
